# ubiquitin-dependent protein catabolic process via the multivesicular body sorting pathway

Organism: Homo sapiens
Source: Harmonizome dataset GO Biological Process Annotations
Set type: biological process
Association: gene-biological process associations from curated gene annotations
Measurement: association by literature curation

The chemical reactions and pathways resulting in the breakdown of a protein or peptide covalently tagged with ubiquitin, via the multivesicular body (MVB) sorting pathway; ubiquitin-tagged proteins are sorted into MVBs, and delivered to a lysosome/vacuole for degradation. (Gene Ontology, GO_0043162)

Genes (16):
- HDAC6 (histone deacetylase 6)
- MVB12A (multivesicular body subunit 12A)
- MVB12B (multivesicular body subunit 12B)
- NDFIP1 (Nedd4 family interacting protein 1)
- NEDD4 (NEDD4 E3 ubiquitin protein ligase)
- NEDD4L (NEDD4 like E3 ubiquitin protein ligase)
- PTPN23 (protein tyrosine phosphatase non-receptor type 23)
- RNF115 (ring finger protein 115)
- RNF126 (ring finger protein 126)
- TOM1L1 (target of myb1 like 1 membrane trafficking protein)
- TSG101 (tumor susceptibility 101)
- UBAP1 (ubiquitin associated protein 1)
- VPS28 (VPS28 subunit of ESCRT-I)
- VPS37A (VPS37A subunit of ESCRT-I)
- VPS4A (vacuolar protein sorting 4 homolog A)
- VPS4B (vacuolar protein sorting 4 homolog B)

Link: http://amigo.geneontology.org/amigo/term/GO:0043162
